Set: PMC6291168-pgen.1007826.s016.xlsx-Sheet1-ROCK2 ROCK2
Species: Homo sapiens
Database: Enrichr library Rummagene kinases
Study: PMC6291168
Set type: gene sets mined from supplementary tables of open-access papers
Resource: https://rummagene.com/

Genes (28):
RPIA RPRD1A RPS6KA2 RRM2 SEPTIN11 SERPINB1 SETBP1 SH2D3C SH3BGRL2 SH3RF1 SHANK3 SHROOM4 SKIL SLC16A1 SLC18B1 SLC22A23 SLC27A3 SLC44A5 SLC46A3 SLC6A4 SMAD1 SNCAIP SNRK SOCS2 SOCS3
SORBS2 SOX18 SPNS2
